# Plasmacytoid Dendritic Cell CL0000784

Organism: Homo sapiens
Source: Enrichr library Azimuth Cell Types 2021
Set type: marker genes of a cell type
Resource: https://azimuth.hubmapconsortium.org/

Genes (15):
- SMPD3 (sphingomyelin phosphodiesterase 3)
- UGCG (UDP-glucose ceramide glucosyltransferase)
- TPM2 (tropomyosin 2)
- IRF7 (interferon regulatory factor 7)
- MZB1 (marginal zone B and B1 cell specific protein)
- IRF4 (interferon regulatory factor 4)
- SERPINF1 (serpin family F member 1)
- TCF4 (transcription factor 4)
- LILRA4 (leukocyte immunoglobulin like receptor A4)
- CCDC50 (coiled-coil domain containing 50)
- IL3RA (interleukin 3 receptor subunit alpha)
- SPIB (Spi-B transcription factor)
- ITM2C (integral membrane protein 2C)
- PLD4 (phospholipase D family member 4)
- IRF8 (interferon regulatory factor 8)
